microRNA set: GAGUUGA
Species: Sus scrofa
Database: miEAA, miRBase Seed family mature

microRNAs (1):
- ssc-miR-219a
